# Integrase, catalytic core

Organism: Saccharomyces cerevisiae
Source: YeastEnrichr library InterPro Domains 2019
Set type: genes whose proteins contain a domain or belong to a family

Genes (49):
- TY1B-A
- TY1B-BL
- TY1B-BR
- TY1B-DR1
- TY1B-DR3
- TY1B-DR4
- TY1B-DR5
- TY1B-DR6
- TY1B-ER1
- TY1B-ER2
- TY1B-GR1
- TY1B-GR2
- TY1B-GR3
- TY1B-H
- TY1B-JR1
- TY1B-JR2
- TY1B-LR1
- TY1B-LR2
- TY1B-LR3
- TY1B-LR4
- TY1B-ML1
- TY1B-ML2
- TY1B-MR1
- TY1B-MR2
- TY1B-NL1
- TY1B-NL2
- TY1B-OL
- TY1B-OR
- TY1B-PL
- TY1B-PR1
- TY1B-PR2
- TY1B-PR3
- TY2B-B
- TY2B-C
- TY2B-DR1
- TY2B-DR2
- TY2B-DR3
- TY2B-F
- TY2B-GR1
- TY2B-GR2
- TY2B-LR1
- TY2B-LR2
- TY2B-OR1
- TY2B-OR2
- TY3B-G
- TY3B-I
- TY4B-H
- TY4B-J
- TY4B-P
